Organism: Mus musculus
Source: Gene Ontology annotations
Aspect: biological process
Evidence codes: IEA electronic annotation; ISO sequence orthology

Genes annotated directly (5):
- Ep300 (E1A binding protein p300): involved in, ISO
- Gba1 (glucosylceramidase beta 1): involved in, ISO; IEA
- Pappa (pregnancy-associated plasma protein A): involved in, ISO
- Por (cytochrome p450 oxidoreductase): involved in, ISO; IEA
- Tdo2 (tryptophan 2,3-dioxygenase): involved in, ISO; IEA

Genes annotated directly: involved in, IEA (12):
- Cldn1 (claudin 1)
- Cps1 (carbamoyl-phosphate synthetase 1)
- Edn1 (endothelin 1)
- Epo (erythropoietin)
- Foxo3 (forkhead box O3)
- Ghsr (growth hormone secretagogue receptor)
- Pck2 (phosphoenolpyruvate carboxykinase 2 (mitochondrial))
- Pcna (proliferating cell nuclear antigen)
- Pik3ca (phosphatidylinositol-4,5-bisphosphate 3-kinase catalytic subunit alpha)
- Tat (tyrosine aminotransferase)
- Tbx21 (T-box 21)
- Ucp2 (uncoupling protein 2 (mitochondrial, proton carrier))

Further genes annotated to more specific terms (37):
Agtr1a, Agtr1b, Agtr2, Aqp1, Ass1, Atp5f1a, Bmp4, Casp9, Ccl2, Cflar, Cpe, Crh, Ddit4, Eif4e, Eif4ebp1, Errfi1, Fbxo32, Foxo1, Gdnf, Hnrnpu, Ifnb1, Jak2, Mettl21c, Mir155, Mir21a,
Mstn, Nr3c1, Pck1, Rpl32, Rps6kb1, Serpinf1, Smyd3, Star, Tbx2, Tgfb1, Trim63, Usp8

GO term: response to dexamethasone
Any process that results in a change in state or activity of a cell or an organism (in terms of movement, secretion, enzyme production, gene expression, etc.) as a result of a dexamethasone stimulus.
Identifier: GO:0071548
Synonyms: response to dexamethasone stimulus
Parent terms: is a response to glucocorticoid; is a response to ketone
Child terms with annotated genes: cellular response to dexamethasone stimulus (38)
